GO term: cytoplasmic translational elongation
Species: Canis lupus familiaris
Database: Gene Ontology annotations
Description: The successive addition of amino acid residues to a nascent polypeptide chain during protein biosynthesis in the cytoplasm.
Identifier: GO:0002182
Parent terms: is a translational elongation; part of cytoplasmic translation
Child terms with annotated genes: rescue of stalled cytosolic ribosome (24); CAT tailing (1)
Aspect: biological process
Evidence codes: IEA electronic annotation

Genes annotated directly (1):
- RPLP2 (ribosomal protein lateral stalk subunit P2): involved in, IEA

Further genes annotated to more specific terms (24):
ANKZF1, ASCC2, ASCC3, CDK5RAP3, DDRGK1, ELAC1, GCN1, KLHDC10, LTN1, MRPL58, MTRES1, MTRFR, NEMF, PTRH1, RNF14, RNF25, SAYSD1, SKIC3, TCF25, TRIP4, TRNT1, UFSP2, USP10, ZNF598
